Organism: Mus musculus
Source: Rat Genome Database disease ontology annotations
Evidence codes: IMP mutant phenotype

Genes annotated directly (3):
- Foxo3 (forkhead box O3): IMP PMID:17254969
- Foxo1 (forkhead box O1): IMP PMID:17254969
- Foxo4 (forkhead box O4): IMP PMID:17254969

Disease: lymphoblastic lymphoma
A lymphoma that has material basis in immature malignant lymphocytes (lymphoblasts) committed to the B-cell or T-cell lineage and located in primarily lymph nodes or located in extranodal sites.
Identifier: DOID:0080147
Parent terms: is a lymphoma
